Neurotrophin signaling pathway
Mus musculus, miEAA, KEGG mature

microRNAs (250):
mmu-miR-466i-3p mmu-miR-883a-3p mmu-miR-3572-3p mmu-miR-20b-5p mmu-miR-377-3p mmu-miR-3097-3p mmu-miR-3070-2-3p mmu-miR-669c-3p mmu-miR-871-5p mmu-miR-297a-5p mmu-miR-290a-5p mmu-miR-155-5p mmu-miR-465c-5p mmu-miR-5116 mmu-miR-219a-5p mmu-miR-3098-3p mmu-miR-195a-5p mmu-miR-5101 mmu-miR-412-3p mmu-miR-214-3p mmu-miR-759 mmu-miR-344-3p mmu-miR-124-3p mmu-miR-3082-5p mmu-miR-466p-5p
mmu-miR-452-5p mmu-miR-204-5p mmu-miR-199a-3p mmu-miR-3473d mmu-miR-297b-3p mmu-miR-466e-3p mmu-miR-665-3p mmu-miR-1192 mmu-miR-340-5p mmu-miR-134-5p mmu-miR-291b-3p mmu-miR-206-3p mmu-miR-1224-5p mmu-miR-146a-3p mmu-miR-302b-3p mmu-miR-466b-3p mmu-miR-466p-3p mmu-miR-30e-5p mmu-miR-1953 mmu-miR-139-5p mmu-miR-3090-3p mmu-miR-384-5p mmu-miR-339-5p mmu-let-7d-5p mmu-miR-29c-3p
mmu-miR-3057-3p mmu-miR-1964-5p mmu-miR-466d-5p mmu-miR-1904 mmu-miR-203-3p mmu-miR-384-3p mmu-miR-686 mmu-miR-5110 mmu-miR-302d-3p mmu-miR-3110-5p mmu-miR-30b-5p mmu-let-7b-5p mmu-miR-3064-5p mmu-miR-697 mmu-miR-466l-3p mmu-miR-200b-3p mmu-miR-143-3p mmu-miR-101a-3p mmu-miR-463-3p mmu-miR-362-3p mmu-miR-208a-5p mmu-miR-486a-5p mmu-miR-466l-5p mmu-miR-367-3p mmu-miR-466q
mmu-miR-497a-5p mmu-miR-1981-5p mmu-miR-149-5p mmu-miR-450b-3p mmu-miR-3971 mmu-miR-324-3p mmu-miR-345-3p mmu-miR-1927 mmu-miR-465a-5p mmu-miR-1198-5p mmu-miR-1191a mmu-miR-7026-3p mmu-miR-301b-3p mmu-miR-7008-3p mmu-miR-590-5p mmu-miR-669b-5p mmu-miR-425-5p mmu-miR-136-5p mmu-miR-342-5p mmu-miR-146b-5p mmu-miR-1936 mmu-miR-10b-5p mmu-miR-873a-5p mmu-miR-509-5p mmu-miR-3473c
mmu-miR-145a-5p mmu-miR-30a-5p mmu-miR-1197-3p mmu-miR-150-5p mmu-miR-5127 mmu-miR-182-5p mmu-miR-138-5p mmu-miR-18a-5p mmu-miR-106b-5p mmu-miR-19b-3p mmu-miR-503-5p mmu-miR-3089-5p mmu-miR-3470a mmu-miR-344f-3p mmu-miR-20a-5p mmu-miR-142a-5p mmu-miR-224-5p mmu-miR-758-3p mmu-miR-466e-5p mmu-miR-294-3p mmu-miR-3470b mmu-miR-709 mmu-miR-122-5p mmu-miR-3105-3p mmu-miR-132-3p
mmu-miR-466f-3p mmu-miR-148a-3p mmu-miR-15a-5p mmu-miR-17-5p mmu-miR-30d-5p mmu-miR-486b-5p mmu-miR-362-5p mmu-miR-24-3p mmu-miR-152-3p mmu-miR-144-3p mmu-miR-18b-5p mmu-miR-541-5p mmu-miR-3085-3p mmu-miR-1195 mmu-miR-3087-3p mmu-miR-376c-3p mmu-miR-466a-5p mmu-miR-3100-5p mmu-miR-466m-3p mmu-miR-2183 mmu-miR-344d-3p mmu-miR-1896 mmu-miR-466d-3p mmu-miR-1898 mmu-miR-103-3p
mmu-miR-467a-5p mmu-miR-1955-3p mmu-miR-5125 mmu-miR-329-3p mmu-miR-16-5p mmu-miR-451a mmu-miR-466g mmu-miR-125a-5p mmu-miR-539-5p mmu-miR-3070-3p mmu-miR-210-3p mmu-miR-200c-3p mmu-miR-30c-5p mmu-miR-669f-3p mmu-miR-466i-5p mmu-miR-148b-3p mmu-miR-181a-5p mmu-miR-29b-1-5p mmu-miR-539-3p mmu-miR-7b-5p mmu-miR-141-3p mmu-miR-467g mmu-miR-212-3p mmu-miR-410-3p mmu-miR-1958
mmu-miR-9-5p mmu-miR-34a-3p mmu-miR-223-3p mmu-miR-429-3p mmu-miR-669o-3p mmu-miR-674-5p mmu-miR-23a-3p mmu-miR-466o-3p mmu-miR-1a-3p mmu-miR-3964 mmu-miR-450b-5p mmu-miR-126a-3p mmu-miR-34a-5p mmu-miR-6902-3p mmu-miR-344e-3p mmu-miR-302a-3p mmu-miR-5113 mmu-miR-466c-3p mmu-miR-449a-5p mmu-miR-465b-5p mmu-miR-1968-5p mmu-miR-878-5p mmu-miR-31-5p mmu-miR-10a-5p mmu-miR-29b-3p
mmu-miR-126a-5p mmu-miR-883b-3p mmu-miR-511-3p mmu-miR-466a-3p mmu-miR-151-5p mmu-miR-133a-3p mmu-miR-381-3p mmu-miR-190a-5p mmu-miR-26a-5p mmu-miR-3095-5p mmu-miR-1983 mmu-miR-296-3p mmu-miR-378a-3p mmu-miR-544-5p mmu-miR-1b-5p mmu-miR-467f mmu-miR-330-5p mmu-miR-124-5p mmu-miR-1187 mmu-miR-105 mmu-miR-146a-5p mmu-miR-1971 mmu-miR-34b-5p mmu-miR-298-5p mmu-miR-218-5p
mmu-miR-466k mmu-miR-669a-3-3p mmu-miR-338-5p mmu-miR-188-3p mmu-miR-804 mmu-miR-106a-5p mmu-miR-343 mmu-miR-27a-3p mmu-miR-669m-3p mmu-miR-125b-5p mmu-miR-3102-5p mmu-miR-21a-5p mmu-miR-292a-5p mmu-miR-717 mmu-miR-3074-2-3p mmu-miR-669a-3p mmu-miR-466n-3p mmu-miR-142a-3p mmu-miR-129-5p mmu-miR-295-3p mmu-miR-495-3p mmu-miR-703 mmu-miR-706 mmu-miR-205-5p mmu-miR-291a-3p
